Organism: Mus musculus
Source: MSigDB 2026.2.Mm, Mammalian Phenotype Ontology

Members (5):
Relb, Dll3, Col1a1, T, Irs1

Set: MP_THIN_TAIL
a tail with a smaller diameter than normal
Exact source: MP:0000589
